actin filament debranching
Xenopus tropicalis, Gene Ontology annotations

An actin filament severing process that results in the removal of actin filament branches specifically at the branch points.

Identifier: GO:0071846
Parent terms: is a actin filament severing
Aspect: biological process
Evidence codes: IBA biological aspect of ancestor; IEA electronic annotation

Genes annotated directly (2):
- gmfb (glia maturation factor, beta): acts upstream of or within, IEA | involved in, IBA
- gmfg (glia maturation factor, gamma): acts upstream of or within, IEA | involved in, IBA
